microRNA set: Pituitary gland
Species: Rattus norvegicus
Database: miEAA, Published expressed tissue mature

microRNAs (272):
rno-miR-328a-3p, rno-miR-127-3p, rno-miR-425-5p, rno-miR-496-3p, rno-miR-181b-5p, rno-miR-151-5p, rno-miR-154-3p, rno-miR-411-5p, rno-miR-664-3p, rno-miR-30c-2-3p, rno-miR-378a-5p, rno-miR-218a-5p, rno-miR-345-5p, rno-miR-7b, rno-miR-484, rno-miR-376c-3p, rno-miR-212-5p, rno-miR-200c-3p, rno-miR-24-3p, rno-miR-20a-5p, rno-miR-30a-3p, rno-miR-652-3p, rno-miR-142-3p, rno-miR-130a-3p, rno-miR-455-5p,
rno-miR-369-3p, rno-miR-99b-5p, rno-miR-182, rno-let-7f-5p, rno-miR-214-3p, rno-miR-128-3p, rno-miR-421-3p, rno-miR-101a-3p, rno-miR-136-3p, rno-miR-221-3p, rno-miR-15b-5p, rno-miR-342-5p, rno-miR-143-3p, rno-miR-483-3p, rno-miR-200a-3p, rno-miR-487b-3p, rno-miR-152-3p, rno-miR-132-3p, rno-miR-434-3p, rno-miR-135a-5p, rno-miR-344b-3p, rno-miR-125a-5p, rno-miR-340-3p, rno-miR-466b-5p, rno-miR-185-5p,
rno-miR-324-3p, rno-miR-340-5p, rno-miR-211-5p, rno-miR-100-5p, rno-miR-99a-3p, rno-miR-141-3p, rno-miR-377-3p, rno-miR-433-3p, rno-miR-665, rno-miR-331-3p, rno-miR-26a-5p, rno-miR-434-5p, rno-miR-195-5p, rno-let-7b, rno-miR-29c-3p, rno-miR-1224, rno-miR-374-5p, rno-miR-485-5p, rno-miR-2985, rno-miR-19b-3p, rno-miR-30a-5p, rno-miR-409a-5p, rno-miR-379-5p, rno-miR-7a-1-3p, rno-miR-667-3p,
rno-miR-125a-3p, rno-miR-34c-5p, rno-miR-30e-3p, rno-miR-324-5p, rno-miR-299a-5p, rno-miR-216a-5p, rno-miR-101b-3p, rno-miR-325-3p, rno-miR-210-3p, rno-let-7e, rno-miR-3573-3p, rno-miR-126a-3p, rno-miR-431, rno-miR-344a-3p, rno-miR-300-5p, rno-miR-16-5p, rno-miR-181d-5p, rno-miR-758-3p, rno-miR-146a-5p, rno-miR-532-5p, rno-miR-184, rno-miR-532-3p, rno-miR-344b-5p, rno-miR-26b-5p, rno-miR-337-5p,
rno-miR-381-3p, rno-miR-25-3p, rno-miR-17-5p, rno-miR-93-5p, rno-miR-382-5p, rno-miR-191a-3p, rno-miR-199a-5p, rno-miR-129-2-3p, rno-miR-193a-3p, rno-miR-103-3p, rno-miR-29a-5p, rno-miR-194-5p, rno-let-7d, rno-miR-551b-3p, rno-miR-449a-5p, rno-miR-133b-3p, rno-miR-92a-3p, rno-miR-384-5p, rno-miR-200b-3p, rno-miR-140-3p, rno-miR-181c-5p, rno-miR-352, rno-miR-450a-5p, rno-let-7b-3p, rno-miR-29c-5p,
rno-miR-500-3p, rno-miR-376a-3p, rno-miR-543-3p, rno-miR-540-3p, rno-miR-433-5p, rno-miR-212-3p, rno-miR-369-5p, rno-miR-22-3p, rno-miR-541-5p, rno-miR-30b-5p, rno-miR-342-3p, rno-miR-30c-5p, rno-miR-3085, rno-miR-370-3p, rno-miR-592, rno-miR-96-5p, rno-miR-19a-3p, rno-miR-34a-5p, rno-miR-30e-5p, rno-miR-423-5p, rno-miR-455-3p, rno-miR-672-5p, rno-miR-219a-5p, rno-miR-497-5p, rno-miR-205,
rno-miR-183-5p, rno-miR-27b-3p, rno-miR-505-3p, rno-miR-375-3p, rno-miR-29a-3p, rno-miR-376b-5p, rno-miR-488-3p, rno-miR-9a-3p, rno-miR-21-5p, rno-miR-127-5p, rno-miR-30d-5p, rno-miR-129-5p, rno-miR-130b-3p, rno-miR-362-3p, rno-miR-376a-5p, rno-miR-106b-5p, rno-miR-337-3p, rno-miR-136-5p, rno-miR-98-5p, rno-miR-702-3p, rno-miR-539-5p, rno-miR-466b-3p, rno-miR-770-3p, rno-miR-1188-3p, rno-miR-129-1-3p,
rno-let-7a-1-3p, rno-miR-148b-3p, rno-miR-384-3p, rno-miR-181a-5p, rno-miR-199a-3p, rno-miR-20b-5p, rno-miR-140-5p, rno-miR-125b-5p, rno-miR-582-5p, rno-miR-7a-2-3p, rno-miR-135a-3p, rno-miR-298-5p, rno-let-7i, rno-miR-296-5p, rno-miR-376b-3p, rno-let-7a-5p, rno-miR-23b-3p, rno-miR-200b-5p, rno-miR-138-5p, rno-miR-495, rno-miR-150-5p, rno-miR-192-5p, rno-miR-300-3p, rno-miR-299b-3p, rno-miR-411-3p,
rno-miR-429, rno-miR-34b-5p, rno-miR-493-3p, rno-miR-322-5p, rno-miR-410-3p, rno-miR-466b-2-3p, rno-miR-335, rno-miR-107-3p, rno-miR-139-3p, rno-miR-598-3p, rno-miR-223-3p, rno-miR-379-3p, rno-miR-365-3p, rno-miR-224-5p, rno-miR-135b-5p, rno-miR-10a-5p, rno-miR-186-5p, rno-miR-22-5p, rno-miR-134-3p, rno-miR-3558-3p, rno-miR-383-5p, rno-miR-325-5p, rno-miR-382-3p, rno-miR-874-3p, rno-miR-361-5p,
rno-miR-380-3p, rno-miR-1188-5p, rno-miR-154-5p, rno-miR-3549, rno-miR-301a-3p, rno-miR-381-5p, rno-miR-28-5p, rno-miR-33-5p, rno-miR-652-5p, rno-miR-204-5p, rno-miR-9a-5p, rno-miR-326-3p, rno-miR-31a-5p, rno-miR-216b-5p, rno-let-7d-3p, rno-miR-378a-3p, rno-miR-134-5p, rno-miR-126a-5p, rno-miR-3588, rno-miR-499-5p, rno-miR-541-3p, rno-miR-341, rno-miR-23a-3p, rno-miR-29b-3p, rno-miR-217-5p,
rno-miR-409a-3p, rno-miR-3584-5p, rno-miR-139-5p, rno-miR-494-3p, rno-miR-3544, rno-miR-7a-5p, rno-miR-338-3p, rno-miR-323-3p, rno-miR-146b-5p, rno-let-7c-5p, rno-miR-137-3p, rno-miR-24-2-5p, rno-miR-451-5p, rno-miR-99a-5p, rno-miR-222-3p, rno-miR-31a-3p, rno-miR-872-5p, rno-miR-3559-5p, rno-miR-27a-3p, rno-miR-320-3p, rno-miR-329-3p, rno-miR-153-3p
